Compound: LUMINOL
Species: Homo sapiens
Database: DSigDB
Evidence: text mining of abstracts

Genes named with it (8):
- ALB (albumin): PMID 23463296, 21718002, 23530960, 20865196, 21111139
- CEACAM3 (CEA cell adhesion molecule 3): PMID 20433970, 21881672, 22938618, 24240164, 23726099, 23708630
- CYCS (cytochrome c, somatic): PMID 24179991, 24276849, 24504962, 23318789, 21343298, 24929180
- DECR1 (2,4-dienoyl-CoA reductase 1): PMID 22999887, 24359439, 24080119, 23978851, 23318789, 20060284
- F9 (coagulation factor IX): PMID 20098767, 22917918, 24179991, 21866963, 24658027
- HBB (hemoglobin subunit beta): PMID 23851397, 22039698, 20469921, 20209384, 20643520, 20806675
- MPO (myeloperoxidase): PMID 22878629, 21217883, 22992928, 21889107, 20023308, 24077442
- SLC7A1 (solute carrier family 7 member 1): PMID 20309857, 23530960, 21834798, 23485584, 23485584, 21829351
